RNF44
Homo sapiens, miEAA, miRTarBase mature

microRNAs (57):
hsa-let-7a-5p, hsa-let-7b-5p, hsa-let-7c-5p, hsa-let-7d-5p, hsa-let-7e-5p, hsa-let-7f-5p, hsa-let-7g-5p, hsa-let-7i-5p, hsa-miR-101-3p, hsa-miR-1252-3p, hsa-miR-16-2-3p, hsa-miR-190a-3p, hsa-miR-195-3p, hsa-miR-19a-3p, hsa-miR-19b-3p, hsa-miR-202-3p, hsa-miR-221-3p, hsa-miR-25-3p, hsa-miR-296-5p, hsa-miR-3148, hsa-miR-3153, hsa-miR-32-5p, hsa-miR-335-5p, hsa-miR-338-5p, hsa-miR-363-3p,
hsa-miR-3662, hsa-miR-367-3p, hsa-miR-3671, hsa-miR-371a-5p, hsa-miR-371b-5p, hsa-miR-372-5p, hsa-miR-373-5p, hsa-miR-3918, hsa-miR-4325, hsa-miR-4458, hsa-miR-4500, hsa-miR-4668-5p, hsa-miR-4708-3p, hsa-miR-4802-3p, hsa-miR-5011-5p, hsa-miR-513c-5p, hsa-miR-514b-5p, hsa-miR-5580-3p, hsa-miR-5692a, hsa-miR-580-5p, hsa-miR-616-5p, hsa-miR-6733-5p, hsa-miR-6739-5p, hsa-miR-6830-5p, hsa-miR-7160-3p,
hsa-miR-7703, hsa-miR-9-5p, hsa-miR-92a-3p, hsa-miR-92b-3p, hsa-miR-93-5p, hsa-miR-942-3p, hsa-miR-98-5p
